Organism: Saccharomyces cerevisiae S288C
Source: Saccharomyces Genome Database phenotype annotations

Genes whose perturbation gives this phenotype (8):
- SEC65 (RNA-binding signal recognition particle subunit SEC65): null, classical genetics PMID:7925282
- YVH1 (tyrosine protein phosphatase YVH1): null, classical genetics, quantity of free 60S and 40S subunits is unchanged, but there is an accumulation of halfmer polysome PMID:19797079
- SRP54 (RNA-binding signal recognition particle subunit SRP54): null, classical genetics PMID:7925282
- SRP68 (signal recognition particle subunit SRP68): null, classical genetics PMID:7925282
- SRP21 (signal recognition particle subunit SRP21): null, classical genetics PMID:7925282
- SRP72 (signal recognition particle subunit SRP72): null, classical genetics PMID:7925282
- SUM1 (Sum1p): unspecified, homozygous diploid, sporulation medium, only modest effects on expression (compare to sum1-ci allele) PMID:20385771
- SRP14 (RNA-binding signal recognition particle subunit SRP14): null, classical genetics PMID:7925282

Phenotype: protein/peptide accumulation: normal
Abundance of a specified peptide/protein; production to a certain level.
